Organism: Mus musculus
Source: Gene Ontology annotations (part 1 of 2)
Aspect: biological process
Further genes annotated only to more specific terms: 4823
Evidence codes: IBA biological aspect of ancestor; IDA direct assay; IEA electronic annotation; IEP expression pattern; IGI genetic interaction; IMP mutant phenotype; ISO sequence orthology; ISS sequence or structural similarity

Genes annotated directly (294):
- Mdm2: acts upstream of or within, IMP PMID:22821713 | involved in, IEA
- Apoe: acts upstream of or within, IMP (occurs in peritoneal macrophage; has input Cd36) PMID:17720994; IMP (occurs in peritoneal macrophage; has input Apobr) PMID:17720994; IMP (occurs in peritoneal macrophage; has input Scarb1) PMID:17720994; IMP (occurs in peritoneal macrophage; has input Msr1) PMID:17720994
- Tead1: acts upstream of or within, IGI with Yap1 PMID:27288457; IGI with Tafazzin PMID:27288457
- Men1: acts upstream of or within, IDA PMID:24824656
- Bcl11b: acts upstream of or within, IMP PMID:21752992
- Agt: acts upstream of or within, IDA (has input Klk1b26) PMID:16585392
- Fkbp8: acts upstream of or within, IGI with Smo PMID:18590716
- Marf1: involved in, IMP PMID:22442484; IEA
- Aff2: acts upstream of or within, ISO PMID:23562910 | involved in, IEA
- Gata6: acts upstream of or within, IGI with Gata4 (occurs in embryonic stem cell; has input Isl1) PMID:18400219; IGI with Gata4 (occurs in embryonic stem cell; has input Tbx5) PMID:18400219; IGI with Gata4 (occurs in embryonic stem cell; has input Hand1) PMID:18400219; IGI with Gata4 (occurs in embryonic stem cell; has input Hand2) PMID:18400219; 6 more
- Sting1: acts upstream of or within, IGI with Trex1 PMID:23160154; IGI with Irf3 PMID:23160154; IGI with Irf7 PMID:23160154; IGI with Tbk1 PMID:23160154
- Slc8a1: acts upstream of or within, IMP (has input Slc12a2; occurs in CA1 field of hippocampus; has input Atp2b1; occurs in CA1 field of hippocampus) PMID:29274751
- Bmp4: acts upstream of or within, IDA (has input Bmp2) PMID:10704389; IDA (has input Shh) PMID:10704389; IMP (has input Bmp2) PMID:11436557; IMP (has input Shh) PMID:11436557
- Notch1: acts upstream of or within, IMP PMID:11076679; IMP (has input Hes5) PMID:9102301; IMP (has input Ascl1) PMID:9102301
- Mir466: acts upstream of or within, IDA PMID:20708584 | involved in, IEA
- Myod1: involved in, IDA PMID:22740650
- Ppp2cb (protein phosphatase 2 (formerly 2A), catalytic subunit, beta isoform): acts upstream of or within, IMP (occurs in fibroblast) PMID:16717086
- Thoc5: acts upstream of or within, IMP PMID:24315442
- Gli3: acts upstream of or within, IGI with Shh (occurs in embryo; has input Fzd8) PMID:18799682; IGI with Shh (occurs in embryo; has input Boc) PMID:18799682
- Hnrnpab: involved in, IBA; IEA
- Fgfr1 (fibroblast growth factor receptor 1): acts upstream of or within, IMP PMID:18799682
- Aco1 (aconitase 1): acts upstream of or within, IGI with Ireb2 (occurs in intestine; has input Slc11a2) PMID:18177727
- Irf7: acts upstream of or within, IGI with Trex1 PMID:23160154; IGI with Irf3 PMID:23160154; IGI with Sting1 PMID:23160154; IGI with Tbk1 PMID:23160154
- Mir96: acts upstream of or within, IMP PMID:19363478; IGI with Mir182 PMID:23341629; IGI with Mir183 PMID:23341629
- Rarg: acts upstream of or within, IGI with Plagl1 (has input Acan) PMID:19389355
- Lox: acts upstream of or within, IMP PMID:28285904
- Mir208a: acts upstream of or within, IMP PMID:19726871; IMP PMID:19922871
- Umodl1 (uromodulin-like 1): acts upstream of or within, IDA PMID:23190605
- Mitf: acts upstream of or within, IMP (occurs in osteoclast; occurs in bone; has input Bcl2) PMID:12086670
- Eomes (eomesodermin): acts upstream of or within, IMP PMID:21245162
- Mir183: acts upstream of or within, IGI with Mir182 PMID:23341629; IGI with Mir96 PMID:23341629
- Ins2: acts upstream of or within, IDA PMID:19293336
- Zfp683: involved in, IMP PMID:22885984; IEA
- Isl1: acts upstream of or within, IMP PMID:19666821
- Dnm1l: acts upstream of or within, IMP PMID:28063983
- Chek1: acts upstream of or within, IGI with Mcph1 PMID:21737879
- Ptprc: involved in, IGI with UniProtKB:P04157 (part of T cell receptor signaling pathway) PMID:12496963; ISO; IEA
- Ubxn2a: acts upstream of or within, ISO PMID:19474315
- Mir223: acts upstream of or within, IDA PMID:18791161; IMP PMID:18791161
- Nf1 (neurofibromin 1): acts upstream of or within, IGI with Pak1 PMID:25242307
- Mir295: acts upstream of or within, IGI with Mir290a PMID:21573140; IGI with Mir292 PMID:21573140; IGI with Mir293 PMID:21573140; IGI with Mir294 PMID:21573140
- Hoxd9: acts upstream of or within, IGI with Hoxd10 PMID:23760953; IGI with Hoxd11 PMID:23760953
- Aplnr: involved in, IMP (has input Klf2; occurs in endocardium; occurs in endothelial cell; occurs in aorta; has input Klf2) PMID:23603510
- Mir9-2: acts upstream of or within, IGI with Mir9-1 PMID:18842901; IGI with Mir9-3 PMID:18842901
- Nfe2: acts upstream of or within, IDA (has input Hba-a1) PMID:11113182 | involved in, IEA
- Klf5: acts upstream of or within, IMP PMID:27743478
- Mir292: acts upstream of or within, IGI with Mir290a PMID:21573140; IGI with Mir293 PMID:21573140; IGI with Mir294 PMID:21573140; IGI with Mir295 PMID:21573140
- Mir466e: acts upstream of or within, IDA PMID:20708584 | involved in, IEA
- Dnmt1: acts upstream of or within, IMP PMID:16491076; IMP PMID:23028046
- Taf10: acts upstream of or within, IMP PMID:18722179
- Ubtfl1 (upstream binding transcription factor, RNA polymerase I-like 1): acts upstream of or within, IMP PMID:19915186
- Ncoa6: acts upstream of or within, IMP PMID:17021013
- Trp53cor1: acts upstream of or within, IMP PMID:26034286
- Tshz2: acts upstream of or within, IMP PMID:20615956 | involved in, IEA
- Tcirg1: acts upstream of or within, IMP PMID:15294947; IMP PMID:21305608; IMP PMID:23297412
- Brd2: involved in, IMP (has input Neurod4; has input Csf3; has input Olig3; has input Slitrk6) PMID:19362612
- Rictor: acts upstream of or within, IMP PMID:24740015
- Pak1: acts upstream of or within, IGI with Nf1 PMID:25242307
- Mir122: acts upstream of or within, IGI with Mir122 PMID:21364282
- Setd2: acts upstream of or within, IMP PMID:20133625 | involved in, IBA; IEA
- Sohlh2: acts upstream of or within, IMP (occurs in ovary) PMID:18753606
- Mir124a-3: acts upstream of or within, IDA (has input Cdkn1b; has input Rest; has input Ccna2; has input Neurog2; has input Neurod1) PMID:17403776
- Slxl1: acts upstream of or within, IGI with Sly PMID:23028340; IGI with Slx PMID:23028340
- Fut8: acts upstream of or within, IMP PMID:24619415
- Mir23a: acts upstream of or within, IMP PMID:21536891
- Mcph1: acts upstream of or within, IGI with Chek1 PMID:21737879; IMP PMID:21737879 | involved in, IEA
- Mir27a: acts upstream of or within, IMP PMID:21536891
- Vhl: acts upstream of or within, IMP PMID:22627278 | involved in, IEA; ISO
- Irx5: acts upstream of or within, IMP (occurs in cardiac muscle cell; occurs in ventricle cardiac muscle; has input Kcnd2) PMID:16239150
- Mir150: acts upstream of or within, IDA PMID:17927961; IMP PMID:17927961
- Kmt2d: acts upstream of or within, IMP PMID:17021013
- Pdx1: involved in, ISO; IEA
- Smo: acts upstream of or within, IGI with Fkbp8 PMID:18590716
- Tob2 (transducer of ERBB2, 2): acts upstream of or within, IMP (occurs in stromal cell; has input Tnfsf11) PMID:18358842 | involved in, IBA
- Six4: acts upstream of or within, IGI with Six1 PMID:21884692
- Mir124a-1: acts upstream of or within, IDA (has input Cdkn1b) PMID:17403776; IDA (has input Rest) PMID:17403776; IDA (has input Ccna2) PMID:17403776; IDA (has input Neurog2) PMID:17403776; 2 more
- Drosha (drosha, ribonuclease type III): acts upstream of or within, IMP PMID:22000014
- Ireb2: acts upstream of or within, IGI with Aco1 (occurs in intestine; has input Slc11a2) PMID:18177727
- Ppp3cb: acts upstream of or within, IMP (occurs in T cell; has input Bcl2) PMID:18097009
- Tgfbr1 (transforming growth factor, beta receptor I): acts upstream of or within, IMP (occurs in embryo; has input Tgif1) PMID:16806156; IMP (occurs in embryo; has input Msx1) PMID:16806156; IMP (occurs in embryo; has input Fgf8) PMID:16806156 | involved in, ISS
- Uncx: acts upstream of or within, IMP PMID:20692344 | involved in, IBA
- Mir1a-1: acts upstream of or within, IDA PMID:23571754
- Prdm14: acts upstream of or within, IMP (has input Dppa3) PMID:18622394; IMP (has input Hoxa1) PMID:18622394; IMP (has input Snai1) PMID:18622394; IMP (has input Sox2) PMID:18622394
- Mrtfb: acts upstream of or within, IMP (occurs in liver) PMID:17183527
- Hoxa10: acts upstream of or within, IGI with Hoxa11 PMID:23760953; IGI with Hoxa9 PMID:23760953
- Mir188: acts upstream of or within, IMP PMID:25751060
- Mir499: acts upstream of or within, IMP PMID:19922871
- Kdm3a: acts upstream of or within, IMP PMID:17938240
- Mir20a: acts upstream of or within, IDA PMID:20708584
- Lhx1: acts upstream of or within, IMP (has input Amot) PMID:10328927
- Cyp3a41a: acts upstream of or within, IDA PMID:18794335
- Adnp: involved in, IMP PMID:32533114; IBA
- Mapk8ip3: acts upstream of or within, IDA PMID:18324732
- Mir92-1: acts upstream of or within, IDA PMID:20708584
- Ppara: acts upstream of or within, IMP (has input Cyp4a12a) PMID:15313227
- Myd88: acts upstream of or within, IMP PMID:17475835
- Satb2: acts upstream of or within, IMP (occurs in neuron; has input Tbr1) PMID:18255031; IMP (occurs in neuron; has input Gemin2) PMID:18255031; IMP (occurs in neuron; has input Bcl11b) PMID:18255031
- Mir9-1: acts upstream of or within, IGI with Mir9-2 PMID:18842901; IGI with Mir9-3 PMID:18842901
- Atp7a: acts upstream of or within, IMP (occurs in brain; has input Bcl2) PMID:11311799
- Hoxd10: acts upstream of or within, IGI with Hoxd11 PMID:23760953; IGI with Hoxd9 PMID:23760953
- Grhl2: acts upstream of or within, IMP PMID:21377456
- Tgfbr2: acts upstream of or within, IMP PMID:21420963
- G6pc1: acts upstream of or within, IMP (occurs in liver) PMID:17588937
- Chd8: acts upstream of or within, IMP PMID:27602517
- Pantr2: acts upstream of or within, IMP PMID:26034286
- Prox1 (prospero homeobox 1): involved in, IMP PMID:10080188; IEA; ISO
- Hoxa11: acts upstream of or within, IGI with Hoxa10 PMID:23760953; IGI with Hoxa9 PMID:23760953
- Tcf15: acts upstream of or within, IMP (regulates gene expression) PMID:24038871
- Tug1: acts upstream of or within, IMP PMID:26034286; IMP PMID:32894169
- Prkaa2: acts upstream of or within, IMP PMID:23918774
- Pth: acts upstream of or within, IDA (occurs in metanephros; has input Nr4a1) PMID:15910753; IDA (occurs in metanephros; has input Nr4a2) PMID:15910753; IDA (occurs in metanephros; has input Nr4a3) PMID:15910753; IDA (occurs in head; has input Nr4a1) PMID:15910753; 6 more
- Zfp335: acts upstream of or within, IDA PMID:23178126 | involved in, IEA
- Slc4a5: acts upstream of or within, IMP PMID:22082831
- Myc: acts upstream of or within, IDA (occurs in myeloid cell; has input Cdkn2a) PMID:11438662; IDA (occurs in myeloid cell; has input Trp53) PMID:11438662; ISO PMID:21447833
- Atxn7l3b: involved in, ISS; IBA; IEA
- Ncoa2: acts upstream of or within, IMP PMID:24571987
- Thoc2 (THO complex 2): acts upstream of or within, IMP PMID:24315442
- Ar: acts upstream of or within, IMP (occurs in testis) PMID:17332066; IMP (has input Rhox5) PMID:25972016
- Il7: acts upstream of or within, IDA (has input Bcl2) PMID:8950980; IMP (occurs in T cell; occurs in thymus) PMID:9252127
- Phgdh: acts upstream of or within, IMP PMID:19114063
- Runx2: acts upstream of or within, IDA PMID:24505141
- Rbm4 (RNA binding motif protein 4): acts upstream of or within, IMP PMID:23129807
- Cavin4: involved in, IBA; IEA; ISO
- Hm629797: acts upstream of or within, IMP PMID:22665494
- Peg3 (paternally expressed 3): acts upstream of or within, IMP PMID:22394678
- Gata4: acts upstream of or within, IGI with Gata6 (occurs in embryonic stem cell; has input Isl1) PMID:18400219; IGI with Gata6 (occurs in embryonic stem cell; has input Tbx5) PMID:18400219; IGI with Gata6 (occurs in embryonic stem cell; has input Hand1) PMID:18400219; IGI with Gata6 (occurs in embryonic stem cell; has input Hand2) PMID:18400219; 7 more
- Alkbh1: acts upstream of or within, IMP (occurs in placenta) PMID:18163532
- Apba2: acts upstream of or within, IGI with Apba1 (occurs in neuron; has input Stxbp1) PMID:17167098; IGI with Apba1 (occurs in neuron; has input Apbb1) PMID:17167098; IGI with Apba1 (occurs in neuron; has input Apbb3) PMID:17167098; IGI with Apba1 (occurs in neuron; has input Apbb2) PMID:17167098; 6 more
- Megf8: involved in, IMP (has input Bmp4; results in morphogenesis of ophthalmic nerve) PMID:24052814
- Foxn1: acts upstream of or within, IMP PMID:17683113
- Kdm4c (lysine (K)-specific demethylase 4C): acts upstream of or within, IMP PMID:17938240; IMP PMID:19696013 | involved in, IBA
- Apba1: acts upstream of or within, IGI with Apba2 (occurs in neuron; has input Stxbp1) PMID:17167098; IGI with Apba2 (occurs in neuron; has input Apbb1) PMID:17167098; IGI with Apba2 (occurs in neuron; has input Apbb3) PMID:17167098; IGI with Apba2 (occurs in neuron; has input Apbb2) PMID:17167098; 6 more
- Hey2: acts upstream of or within, IMP PMID:20619341
- Wt1: acts upstream of or within, IMP PMID:16418481
- Tbk1: acts upstream of or within, IGI with Trex1 PMID:23160154; IGI with Irf3 PMID:23160154; IGI with Irf7 PMID:23160154; IGI with Sting1 PMID:23160154
- Shh: acts upstream of or within, IMP PMID:11476582; IGI with Gli3 (occurs in embryo; has input Fzd8) PMID:18799682; IGI with Gli3 (occurs in embryo; has input Boc) PMID:18799682; IMP (occurs in embryo; has input Boc) PMID:18799682; 2 more | involved in, IBA
- En1: acts upstream of or within, IGI with Pitx3 PMID:23863478; IMP PMID:23863478
- Rc3h2: acts upstream of or within, IDA PMID:23583643
- Pax6: acts upstream of or within, IMP PMID:12764040; IMP (has input Cfl1) PMID:16919471; IMP (has input Crmp1) PMID:16919471; IMP (has input Tenm4) PMID:16919471; 3 more
- Nfe2l1: acts upstream of or within, IMP PMID:25041126; IMP PMID:25092871; IMP PMID:28088524
- Mir140: acts upstream of or within, IGI with Nr2f1 PMID:24349493
- Uty: acts upstream of or within, IMP PMID:23028370 | involved in, IBA
- Tcf19: acts upstream of or within, IDA PMID:23860123 | involved in, IEA; IBA
- Hrg: involved in, IMP PMID:22348394; IEA; ISO
- Tgfb1: acts upstream of or within, IDA PMID:23871832
- Phox2b: involved in, IMP PMID:18094025
- Kmt2a: acts upstream of or within, IMP PMID:25834037
- Bcl2: acts upstream of or within, IMP (occurs in myeloid cell; has input Cat) PMID:12855558; IMP (occurs in myeloid cell; has input Sod1) PMID:12855558; IMP (occurs in renal proximal tubule; has input Itga3) PMID:15292044; IMP (occurs in renal proximal tubule; has input Itga5) PMID:15292044; 2 more
- Hoxd11: acts upstream of or within, IGI with Hoxd10 PMID:23760953; IGI with Hoxd9 PMID:23760953
- Ctnnb1 (catenin beta 1): acts upstream of or within, IMP PMID:22102609
- Hoxa9: acts upstream of or within, IGI with Hoxa10 PMID:23760953; IGI with Hoxa11 PMID:23760953
- Mir294: acts upstream of or within, IDA PMID:20975942; IGI with Mir290a PMID:21573140; IGI with Mir292 PMID:21573140; IGI with Mir293 PMID:21573140; 1 more
- Mir23b: acts upstream of or within, IMP PMID:21536891
- Crkl: acts upstream of or within, IMP PMID:16399079; IMP PMID:28439006 | involved in, IEA
- Pmp22: acts upstream of or within, IMP PMID:25429154; IMP PMID:28108290
- Lmx1b: acts upstream of or within, IMP PMID:20589901
- Phlda2: acts upstream of or within, IDA (occurs in placenta) PMID:19884348
- Pofut2: acts upstream of or within, IMP PMID:20637190
- Trex1 (three prime repair exonuclease 1): acts upstream of or within, IGI with Irf3 PMID:23160154; IGI with Irf7 PMID:23160154; IGI with Sting1 PMID:23160154; IGI with Tbk1 PMID:23160154; 1 more
- Foxg1: acts upstream of or within, IMP PMID:22726835
- Tmprss4: acts upstream of or within, ISO PMID:29529050
- Pitx3: acts upstream of or within, IDA PMID:17761882; IMP (occurs in neuron) PMID:19515692; IGI with En1 PMID:23863478
- Rom1: acts upstream of or within, IMP PMID:20300562
- Pthlh: acts upstream of or within, ISO PMID:9008714
- Slc8a2: acts upstream of or within, IMP (has input Slc12a2; occurs in CA1 field of hippocampus; has input Atp2b1; occurs in CA1 field of hippocampus) PMID:29274751; IMP (occurs in CA1 field of hippocampus; has input Cabin1; occurs in CA1 field of hippocampus; has input Rcan3) PMID:29274751
- Mir30b: acts upstream of or within, IDA PMID:20708584
- Rspo1: acts upstream of or within, IMP (has input Stra8) PMID:21991325
- Atp6v1b1: acts upstream of or within, IMP PMID:23269648
- Patz1: acts upstream of or within, IDA (occurs in T cell; has input Ce2) PMID:16491076
- Dicer1: acts upstream of or within, IMP PMID:20708584; IMP PMID:21573140; IMP PMID:21911408
- Mir182: acts upstream of or within, IGI with Mir183 PMID:23341629; IGI with Mir96 PMID:23341629
- Ash1l: acts upstream of or within, IMP PMID:26333994 | involved in, IEA
- Olig3: acts upstream of or within, IMP (has input Atoh1) PMID:15769945; IMP (has input Neurog1) PMID:15769945; IMP (has input Neurog2) PMID:15769945
- Cln3: acts upstream of or within, ISO PMID:17868323
- Mapk8: acts upstream of or within, IMP PMID:19289495
- Pax7: acts upstream of or within, IMP PMID:23070814
- Mir92-2: acts upstream of or within, IDA PMID:20708584
- Ufl1 (UFM1 specific ligase 1): acts upstream of or within, IMP PMID:20531390
- Nras: acts upstream of or within, IMP PMID:23871832

GO term: regulation of gene expression
Any process that modulates the frequency, rate or extent of gene expression. Gene expression is the process in which a gene's coding sequence is converted into a mature gene product (protein or RNA).
Identifier: GO:0010468
Parent terms: is a regulation of macromolecule biosynthetic process
Regulates: regulates gene expression
Child terms with annotated genes: regulation of cytokine production (906); pre-B cell allelic exclusion (4); regulation of production of molecular mediator of immune response (184); regulation of DNA-templated transcription (3189); post-transcriptional regulation of gene expression (883); positive regulation of gene expression (1407); negative regulation of gene expression (1528); signal transduction involved in regulation of gene expression (36); regulation of heterochromatin formation (14); circadian regulation of gene expression (71); epigenetic regulation of gene expression (308); regulation of RNA splicing (195); regulation of post-transcriptional gene silencing (37); regulation of gene silencing by regulatory ncRNA (41); regulation of mRNA catabolic process (216); regulation of mitochondrial gene expression (37); regulation of oxytocin production (1); maternal-to-zygotic transition of gene expression (9); negative regulation of transcription initiation-coupled chromatin remodeling (3); regulation of protein maturation (70); regulation of rRNA processing (16); regulation of tRNA processing (2)
